# abnormal ventral spinal root morphology

Organism: Mus musculus
Source: Mouse Genome Informatics, Mammalian Phenotype annotations of single-gene genotypes

any structural anomaly of the anterior bundle of nerves emerging from the spinal cord to join with the posterior/dorsal nerve bundle at each spinal cord segment to form one of the 31 paired peripheral nerves

Genes whose perturbation gives this phenotype (19):
- Agtpbp1 (ATP/GTP binding protein 1): Agtpbp1<pcd-6J>/Agtpbp1<pcd-6J>
- Als2 (alsin Rho guanine nucleotide exchange factor): Als2<tm1Garo>/Als2<tm1Garo> PMID:18558633
- Cacna2d2 (calcium channel, voltage-dependent, alpha 2/delta subunit 2): Cacna2d2<du>/Cacna2d2<du> PMID:4177347
- Cd86 (CD86 antigen): Cd86<tm1Shr>/Cd86<tm1Shr> PMID:11535635
- Cux2 (cut-like homeobox 2): Cux2<Gt(OST440231)Lex>/Cux2<Gt(OST440231)Lex> PMID:19542352
- Dock3 (dedicator of cyto-kinesis 3): Dock3<tm1Dasc>/Dock3<tm1Dasc> PMID:19129390
- Erbb2 (erb-b2 receptor tyrosine kinase 2): Erbb2<tm1Gne>/Erbb2<tm1Gne> PMID:9362461
- Erbb3 (erb-b2 receptor tyrosine kinase 3): Erbb3<tm1Gne>/Erbb3<tm1Gne> PMID:9362461
- Etv1 (ets variant 1): Etv1<tm1Tmj>/Etv1<tm1Tmj> PMID:11891988; Etv1<tm2Tmj>/Etv1<tm2Tmj> PMID:11891988
- Gan (giant axonal neuropathy): Gan<tm1Jpj>/Gan<tm1Jpj> PMID:18680552
- Lama4 (laminin, alpha 4): Lama4<tm1Ktry>/Lama4<tm1Ktry> PMID:15814800
- Mdga2 (MAM domain containing glycosylphosphatidylinositol anchor 2): Mdga2<Tg(Prnp-PFN1*G118V)838Kiaei>/Mdga2<+> PMID:28040732
- Nefh (neurofilament, heavy polypeptide): Nefh<tm1Jpj>/Nefh<tm1Jpj> PMID:10461886
- Nefl (neurofilament, light polypeptide): Nefl<tm1Jpj>/Nefl<tm1Jpj> PMID:10461886
- Nefm (neurofilament, medium polypeptide): Nefm<tm1Jpj>/Nefm<tm1Jpj> PMID:10461886
- Nrg1 (neuregulin 1): Nrg1<tm1Gne>/Nrg1<tm1Gne> PMID:9362461
- Psap (prosaposin): Psap<tm2Suz>/Psap<tm2Suz> PMID:11371512
- Scn8a (sodium channel, voltage-gated, type VIII, alpha): Scn8a<7J>/Scn8a<7J>
- Sox10 (SRY (sex determining region Y)-box 10): Sox10<Dom>/Sox10<Dom> PMID:11156606

Identifier: MP:0003993
Synonyms: abnormal anterior root morphology; abnormal ventral root morphology
Parent terms: is a abnormal spinal nerve morphology
